Bardet-Biedl syndrome 5
Mus musculus, Alliance of Genome Resources disease annotations

A Bardet-Biedl syndrome that has material basis in homozygous mutation in the BBS5 gene on chromosome 2q31.

Identifier: DOID:0110127
Synonyms: BBS5; BBS5-related condition
Parent terms: is a Bardet-Biedl syndrome
Evidence codes: IEA electronic annotation; TAS traceable author statement

Associated genes (1):
- Bbs5 (Bardet-Biedl syndrome 5): implicated, TAS (Bbs5<tm1a(EUCOMM)Wtsi>) PMID:33560420 | implicated via orthology, IEA based on BBS5 (Hsa)
